Organism: Mus musculus
Source: Mouse Genome Informatics, Mammalian Phenotype annotations of single-gene genotypes

Genes whose perturbation gives this phenotype (3):
- Kit (Kit proto-oncogene receptor tyrosine kinase): Kit<W>/Kit<W-v> PMID:11438492
- Lmna (lamin A): Lmna<tm11Lgf>/Lmna<+> PMID:25652409
- Nup35 (nucleoporin 35): Nup35<m1Apb>/Nup35<m1Apb> PMID:27427419

Phenotype: abnormal interstitial cell of Cajal morphology
any structural anomaly in the type of cell found in the gastrointestinal tract and serving as a pacemaker that triggers gut contraction; ICCs mediate inputs from the enteric nervous system to smooth muscle cells and are thought to be the cells from which gastrointestinal stromal tumours (GISTs) arise; abnormalities in the ICC network can cause chronic intestinal pseudo-obstruction
Identifier: MP:0009536
Synonyms: abnormal ICC morphology
Parent terms: is a abnormal cell morphology; is a abnormal digestive system morphology
Child terms with annotated genes: interstitial cells of Cajal hyperplasia (1)
